Gene set: pontine nuclei, left
Species: Homo sapiens
Database: Harmonizome dataset Allen Brain Atlas Adult Human Brain Tissue Gene Expression Profiles
Set type: tissue
Association: gene-tissue associations by differential expression of gene across tissues
Measurement: gene expression by microarray

High expression (1478):
MFNG, TMEM245, ELOVL4, FAM225B, ACAT2, TBC1D8, RFLNA, PDCD6IP, MTMR4, GLS, MAP6, FHOD3, MIR100HG, STMN3, NAA80, CFAP36, AKAP6, TMEM120A, TXN, EPDR1, PGP, KLK10, AQP3, PTPRU, ABTB3,
CCNB1, RAB6D, KRT18P55, CPEB3, CHST8, NSF, EIF2AK1, PTPN20, CD163L1, MVK, CDH7, BAG4, INGX, GRIK1, WDR70, RFPL1, EFR3A, CYP26B1, HOXA4, LYSMD2, CADPS, FILIP1L, EME1, PITPNA, NAPG,
SDR16C5, APOL2, BDKRB2, KIF3C, MPP1, ESRRG, CAPN12, KCNS3, CLTC, LGI1, LRP11, SLC9B2, ELMO3, HDHD2, RGS6, GPRASP3, CD8B, UST, CRTAC1, NRSN1, ARHGAP24, SLC25A32, ARL2BP, NDRG3, GULP1,
PRPSAP1, SYN3, THSD7B, RERG, LYPD5, WDR11, DMKN, NDST4, OXR1, THBS1, KRT18P65, AUNIP, TMEM117, MYBL1, KRT18, CD99L2, IGFBP1, BEAN1, FANCL, SIGLEC10, TMEM191A, CD83, SPAG1, CUBN, RAB6A,
ARL6IP5, FAM225A, MYRFL, VAPA, VEPH1, LOC643201, BMP5, TINAG, EFHD2, KLF7, CAPN1, SLC24A4, SLC43A2, FAM43A, REEP5, NDRG4, DHRS7, SEMA3A, HPF1, TRADD, GGH, MPI, SLC4A8, AKR1B1, WBP2,
SDCBP, UBASH3B, TLL2, DPP6, RNFT2, ANKRD7, SPHK1, LOXL2, PGM3, ROBO2, PLS1, IMPG2, PPM1L, TBC1D30, GNL3, NXPH2, ADAMTSL2, RHOV, ATP13A2, DENND1C, TMEM74B, MOCOS, IRX2, RIGI, SIPA1L2,
BEND6, INPP5F, SIX4, SPTAN1, SLFN11, OR2L13, MAPK8IP2, SLC4A3, LINC02381, SERINC1, IRX1, PPIA, CNTNAP5, GADD45A, PLA2G3, RETREG1, MLLT11, WDR7, LOC126170, CARD10, VAPB, GRM8, BMERB1, TNFAIP2, LOC729739,
C11orf96, INA, KRTAP21-2, GPCPD1, RAB11FIP5, TNIP3, TOM1, IL1RAPL2, LOC728743, PGBD4, MYC, TMEM191C, ESYT1, CDS1, GLYATL1, ACER3, SH3BGRL2, CHST4, NKAPL, DNAJC18, LOC440461, KIF2C, FER1L4, MSX2P1, BAALC-AS2,
KBTBD2, RASGEF1B, PRSS23, AOX1, MIS18BP1, BCAP31, MAGED2, NOMO1, STEAP3, IMMT, FBXO28, HS3ST4, DYNC1H1, EPCIP, ST8SIA4, SYT10, TRAPPC3L, MS4A7, NOXO1, ASAP2, LPCAT4, HEATR5B, VAV1, KCNQ5, GPC5,
RNMT, CDCA5, CRACD, LIG1, SEC31A, AGAP1, LOC100240734, F8, HYAL3, LRBA, LOC131055, MTHFD2, BARHL1, ECT2, TCHH, SLC2A6, PARPBP, LOC729313, SETD4, PSMC3IP, HCRTR2, AP1S2, TTC9, ADAM33, ARL4C,
CCDC137, YWHAG, DGKG, MFSD6, CHD6, TBCC, CTXN3, CCDC184, TRIM37, PIK3CB, PAQR5, WDR41, ZDHHC6, EGFLAM, SERPINA1, GSK3B, GATD3, KCNC4, FANCI, PLPP4, COPG1, SYT15, SLCO4A1, NDUFAF4, ANKRD62,
DCAF4, THEMIS2, ZMAT4, SRPRA, PTGER4P2-CDK2AP2P2, GFER, TTC9C, ARMH4, DPY19L1, PCNT, PACSIN2, GRPEL2, HOXA3, MAEA, CYP3A7, MTX3, FLJ12825, ATP6V1B2, LRP5L, CCDC92, ITSN1, PODXL2, KLHL35, NRG1, UBAP1,
SLC4A9, TSPAN2, USB1, SNTG2, PSMD3, ODAD3, FAM3C, STXBP1, DYNLT3, RNF175, ELMO1, RASGRP1, CFAP184, HSPA4L, BLVRA, SEC14L4, SRPK2, URB1, ANK2, TIMCC, CPNE9, CHRM2, SDK2, FAM209A, RHOF,
SCN1A, FAM135B, DDX24, TRIM58, AIDA, SEMA3C, SULF2, IL6R, TMEM242, BLID, PIGW, PCSK5, GCOM1, OAT, LOC342541, PLEKHG4B, FZD6, KCNH2, ALKBH6, CCDC87, CASC15, NFKBIZ, MTLN, BICDL2, ATG2B,
SYNJ1, CNTNAP2, PDHX, MYO15A, C8orf34, GPAT3, TAF4B, DTX4, RINL, LSAMP, GBP6, PARD6G, INPP5K, RPH3AL, NAPB, FLOT2, TK2, RTN4, PPIP5K2, LRPPRC, LYLDT1, ANXA3, RIMKLA, MIR4435-2HG, CACYBP,
OSBPL5, PPP2CA, MAP2K4, SLC16A6P1, IKZF1, CLEC2L, LINC01521, UNC5B-AS1, POLE3, FAM161B, FCHSD1, RAB11A, PHKB, LIMK1, TSKU, SEC23A, CRKL, PALM3, ATP6V1A, EIF2AK4, FHAD1, MAB21L2, DNAJC6, MCF2, RTN3,
TOMM20, NEK1, DIP2C, SNAP91, ATP1A3, GOT2, WHRN, PHLPP2, FLJ23867, SLC49A3, CLTB, OTULINL, LRRN1, KIZ, PAFAH1B1, EPS8, PKM, ATP6V1E1, GALNT2, AFG3L2, KRR1, LMLN, LPIN2, GOT1, LOC389705,
USH1C, AP3M2, SLC17A6, FASTKD2, KANK4, SERGEF, TPBG, CDHR1, CFAP92, MGAT5, ALKBH5, COX7A2L, STK39, SLC12A6, MGST3, NHLRC1, COPA, AZIN1, CDH23, DSTN, ARHGEF16, HABP4, CAB39, SLC16A6, LDHD,
LILRB3, ZC3H12D, RAB5B, FAM110A, R3HCC1, GBP5, RCAN2, PI4K2A, SLC23A2, FOXD4L4, OR13C2, SLC25A46, FAM3B, QRFPR, ARL6IP1, LINC00515, ANXA6, PABPC1L2B, PCP4L1, OGFRL1, AKTIP, CYTOR, AQP11, SGO2, MAP7D2,
EHF, CYP11A1, NOM1, PPIAP31, GTPBP10, TAB3, APC, RAB3GAP1, OGDHL, RPS6KA2, STX1B, GRIK3, XKR9, B3GALT4, MSH2, ATP1B1, TFRC, RELL2, DMXL1, IDH3G, UBLCP1, STPG2, MDN1, BBS7, MAPK8,
ADPGK, RTL8C, DNAI7, ATP11C, MRPS15, KDM7A-DT, VPS35, RFX5, NUP50, ZFP90, ROPN1L, LOC441666, DDIT3, COLGALT2, MAN1B1-DT, SGPP2, BPHL, HERC3, NCOA7, HMOX2, DNAJC21, TRIM2, ZNF165, NUB1, MYG1,
PLEKHM3, SLC7A8, DRD5, PLA2G7, KATNAL1, ATP8A2, CMBL, SHQ1, FECH, DLG5, STAU2, PDCL, KCTD9, DOK3, DDHD2, UBE4B, MMP15, EPN3, GHITM, ELAVL4, BEND5, TCAF2, PREPL, SPNS3, EFR3B,
ADSS2, STRADA, SAMD5, RNF26, CRYBA2, SLC7A1, USP6NL, PLEKHG1, SEMA7A, VAMP4, TADA2B, CALHM1, LSM11, PPIAL4A, UCK2, SLC16A4, LOC645181, METTL15, HMMR, CCDC91, ASNS, TMEM243, CACNA1I, FLOT1, ARL8B,
ATP6AP2, CFAP221, NDUFS1, VPS8, DYSF, PSMD11, TUBB3, TMPPE, CTHRC1, PSMD1, LSG1, GSTT1, SFRP1, CBX2, AGTPBP1, CKAP2, MAP1B, VPS4A, KIAA1191, PAFAH1B2, TTBK2, CALB2, SOD1, LOC100130746, SMC2,
DPYSL2, CLSTN2, UBE3C, CNIH1, SKAP1, CD247, RAB6C, EPHA3, RNF14, NLN, UBQLN1, TUBA1B, TDRD5, SEMA3D, DDB1, HSPBAP1, PRKG2, MYO9A, DEF8, B4GALT6, C17orf75, TUBGCP5, BTNL9, CTSZ, DNAJA3,
TNFRSF12A, ASB8, ZNF319, COX6C, FAM8A1, MYBPC2, ALDH18A1, CCDC152, BCAT1, SKA3, MTIF2, TRNP1, KIFC3, EPB41L3, DLEU1, UBE2O, RP9P, PLS3, CDKN3, LOC729603, HEATR5A, CPSF3, SV2A, PIAS2, EEA1,
LRRC66, HS3ST5, ZDHHC3, ABRAXAS1, HOXB2, PAPOLG, SACS, MKRN1, COX17, LOC646050, AMDHD1, COL21A1, PIK3CD, PABPC1L2A, TOMM70, ULK4P3, ASAP3, UQCC1, CAMTA1, TXNRD3, NSUN6, UTRN, FZD4, C6orf141, LCA5,
PLAAT1, ARL1, GLRX3, CHORDC1, FEN1, LIG4, GCHFR, LUZP1, ENTPD3, KCMF1, GTF2H3, SV2B, PSORS1C1, HPS1, FAM13B, STPG1, RSPO4, ACTR1A, CCDC40, CDHR3, AMPH, STIM2, SLIT3, PWAR5, RTCA,
TOMM40, TUBB7P, FKBP2, ZMAT3, FAM209B, SLC24A2, NBPF22P, STN1, STAR, KPNA6, GHRL, SMIM12, C19orf12, PTGES, RTL8A, C1orf174, HMGCLL1, KAZALD1, SAMD9, TMEM97, POM121B, PCDH12, BLOC1S3, DSTYK, TMSB15A,
PCYT2, PALD1, LINC00652, CRBN, STBD1, ANGPT2, ZBTB1, SPTB, CLCN6, MAP3K8, ERICH1, PIM3, CKS2, IGFBP6, NEFL, CHP1, STMN2, ADD2, TMEM230, CBLN2, RUFY3, VCPKMT, CDC42BPA, KIF21A, EIF1B,
FLII, ALOX12P2, SPHK2, PEX11B, SLC2A3, SMIM11, KCNK3, P2RX6, NFE2L1, EPB41L1, AMER1, EIF5A2, TTC1, NAT10, TRMT10A, STX16, SMIM13, TUBB4B, EFCC1, DCTN1-AS1, KPRP, CSK, NGRN, TMCC2, SCIN,
KCTD9P6, ELP3, FAM199X, ECM1, HOXA5, SMIM3, UBE2D4, NPEPPS, GDI1, MARK1, CNNM2, LINC-PINT, HSDL1, IGF1, HSP90AB1, ENOX1, ADCY8, CHIC1, IDH3A, CEP135, SEMA6A, APIP, ZC2HC1A, RANGAP1, WDFY1,
GOLGA2, TAFA1, PRKAR1A, MRPS35, LY96, OR5T3, MAP3K7, UGP2, RRAGC, RCCD1, SLC25A40, SANBR, FSD1, HOXD3, HOXB3, WNT11, PSMD4, TAX1BP1, NKIRAS1, IGLON5, SLC9A1, AP3S1, HM13, PPP1R3D, MTUS2,
CHGB, TBC1D19, CELF2, NKRF, ACTC1, RNF182, TPRG1L, NTPCR, GPR63, ELAVL2, CAST, ATP1B3, RNF113A, TMEM132C, SLC8A3, CSDE1, LINC01260, NLRP1, SLC9A7, WDR45, NEFM, TMEM44, MSTO1, TMEM169, HOXA2,
PDE4A, APOL4, JHY, PPIAL4G, NSFL1C, GARS1, PPP2R5D, PAX8-AS1, POLR2B, RBM11, GCLM, USP35, CEND1, ALDOB, ME3, PALM2AKAP2, MSANTD3, S100A10, RNASEL, GPR143, PCMT1, TLR6, FIGNL1, ATP5PO, RFPL3,
CS, AHNAK2, RNF157, ZBTB4, ARCN1, ATP5MC3, NDUFV2, C4orf33, RET, MEAK7, NEFH, TUBB, ACTR10, ZFP28, CCNDBP1, DCPH1, ACOT7, GOLGA8J, EMC1, LGALS1, SESN1, TTLL12, KCNA4, KIAA0319, KLHL13,
CDR2, LNPK, SYT2, DYNC1I1, NOS1, MRPS9, COPS3, HSPA9, URB1-DT, ZNF490, OASL, FOXP4, STAC2, VAMP1, DYM, RELCH, NIPSNAP3A, AKAP12, UNC13C, PHACTR2, HOXB6, KATNAL2, UBE2V2, ZNF280A, CHM,
PRDM4, SSR4P1, ST3GAL6, VPS33A, SOX5, ADCYAP1, MCF2L-AS1, MIR663AHG, ATMIN, SRD5A1, ZNF367, SPIDR, MAP1A, PIK3R4, CPLX1, VSTM4, NIPSNAP3B, PRDX2, RGS5, CD59, ATXN7L3B, TUBB4A, CSE1L, PPP1R3E, TYW1,
DDIT4L, TBC1D4, APBA1, HUWE1, AAGAB, IFIT5, ST8SIA1, BCO2, RBM3, F5, LCP2, PPP1R12B, RANBP6, HOXB4, AEN, SLC25A3, CHI3L1, RLIMP3, MAGEB2, CREB3L3, ZNF75A, PDE5A, MNMIP1, CCT6A, EID2,
IMPDH1, MROH5, KIF23, ANKRD17, SENP5, RRP12, L1CAM, RFK, PSEN2, PRR16, PXDNL, CCNT2, CTH, GLRX2, SIGIRR, CAMSAP2, AKAP13, KBTBD3, SCN4B, BNIP1, LOC100240735, BLVRB, GTF2E1, DACT2, LRSAM1,
MRPL48, TAF12, CHKA, SLC25A24, ZBTB33, TTC4, ESRRA, HENMT1, B3GNT8, MADCAM1, MOGAT1, SLC2A9, SMAD5-AS1, DTNB, POU2AF1, TCAF1, MAGEE1, TCTN3, ACSL6, NDUFAF3, IDH3B, DNAJC16, PCDHA3, RABAC1, LIFR,
ISCU, UCHL5, LAMP5, RUSC1, B3GAT2, FAM86C2P, MYH10, NFU1, ZDHHC15, CERK, UBE2N, DDA1, OR13C5, TRPM4, OXCT2, PRR13, ATG9B, ZMPSTE24, SYT3, ARHGEF17, BAG2, C6orf136, ANKRD55, G3BP2, CLASP1,
PAM, SOD2, CYSTM1, ARFGEF2, TOB2P1, SH3D19, KCNN4, TMTC4, CRIPTO3, BMPR2, MIR22HG, RHPN1-AS1, SPOCK2, BANK1, MTAP, SIRT3, TIMCCP1, ABCA6, IRX2-DT, NME7, ATP2B3, SLC36A4, WNT3, TMEM45B, VPS50,
VDAC1P1, WARS1, GLS2, SNX10, SLC7A5, CLGN, MMAB, VSTM5, EPHA7, KCNQ3, MX1, REC8, CDC37L1, LARP4, MYO18A, ARFGEF1, FBXO2, AAK1, RUNDC3B, ASB5, TMEM69, SMOC2, LOC729164, PRUNE2, FUNDC1,
C1RL, CCDC127, RWDD2A, LOC643997, H2AX, ACVR1, TMEM127, IL6ST, TXNL1, KRT8P45, STARD10, TRPC1, UBE2L3, SYT13, TCP1, ZNF385B, CDT1, DDX4, CCDC110, GLB1L2, TTC39B, GAS6, ADGRD2, FDPS, TMEM14A,
HSP90AA1, LINC02693, MAST2, PLPP6, ARK2N, EXOC3, PEPD, RPN1, NIPSNAP1, IFI27L1, MRM3, TMEM192, OAZ3, ALDOC, DYNLT5, GPR176, INTS7, C15orf40, OS9, TMEM141, ANO1, CHMP7, EIF4G2, NSMCE3, TIGD7,
VDAC2, PGD, MICA, SPOPL, ANKRD29, QPCTL, PSMD12, CPEB1, RGS8, COQ10B, FAF2, LINC01590, SHC4, CITED2, SNHG14, UBE2D3, THNSL1, RELT, SLC25A29, KRTAP19-4, FAM184B, FNDC10, TGFBR1, HECW1, USP33,
PROC, PRXL2B, EXOC2, TNKS, NPCDR1, FOCAD, ADAM21, TUBA4A, RHOBTB2, CCDC34, SIAE, MRPL52, SPIRE2, MDGA2, SH3BGRL, ATF2, MYO19, PSMD5, SPA17, DDX43, GYG1, MAP9, HCN4, TMEM35A, RNF214,
PFDN1, LRRC49, AGMO, ALG1, LOC389834, CPO, GBP2, OPRK1, SLC46A3, TNIP1, DCUN1D4, HBS1L, TUBB2A, SLC35E3, OR2M4, TRMT112, ZYX, MIA3, DEXI, CLVS1, PIK3CA, PSMC2, CCDC74B, CCDC126, UCHL1,
MTIF3, EBP, USP14, INSIG2, ZBED1, CSGALNACT2, OSBPL6, PCGF1, TENM4, RNF19B, MASTL, LOC728327, NCOA2, EIF3CL, LRRC36, LOC402644, PRKAG2, SLC27A4, ASPG, RASSF5, MESP2, VCPIP1, VPS11, SCPEP1, VASH2,
IFT56, RAD51, HTATIP2, SAMHD1, CFAP161, TTK, EIF4E3, HSPA12A, SLC20A1, CXCL5, RPP25, LRRC27, LTBP4, REEP2, CABP7, RXRG, DNAJC22, GCAT, FUOM, HYPK, GGNBP2, EEF2KMT, DACH2, SKIC3, PARN,
CDCA8, RAP1GDS1, SLC6A19, PSMC1, UBE2Q2, MRPS27, MRPL1, KMT5A, FAM174A, CRYGD, PPTC7, UTP11, HYOU1, HMCN1, SLC25A51P1, KLHDC8A, SLC3A1, ULK3, RAB39A, HSPA4, RPA3, WWP1, BLOC1S2, ARHGAP22, CDKL2,
AKR1C1, ANKRD34C, RRM2B, PRIM2, RAB14, BNIP3, TPTE2P3, UBE2NL, GBE1, DQX1, ENTREP3, HSD17B11, GPAT2, CORO6, PSMC5, SYAP1, PSMB4, DYNLRB1, HOXA7, SSTR1, CLTA, SLC25A15, OPA1, SETMAR, PRIMA1,
TFCP2L1, GEMIN8P4, FLJ38576, RAMAC, BMP3, CTIF, NAAA, COTL1, BORCS8, CCDC74A, EIF4G3, MYL12B, ANGPTL6, SLC6A16, ANKRD52, NKAIN1, FBXO16, PCYT1B, CCDC141, NABP1, NARS1, SDAD1, ZNF423, CCNQ, LOC100130938,
HAPLN4, TMEM184C, ACTRT3, CISD1, MTMR6, MECR, IGFBP3, MAP1LC3B, C10orf88, VMP1, NCEH1, DACH1, PRSS2, TTPAL, MFSD2A, MRPL21, NAPA, MPHOSPH10, CFL2, ARRDC1, EFHC1, XRCC5, SUCLA2, TRAPPC13, UBFD1,
THRAP3, FKBP4, GPR132, HACD3, DNAJC4, DKK1, TRMT6, ANAPC1P1, ARMCX3, SH3BGR, PRDX5, PNKD, FAM86C1P, LOC100287852, CPT1A, PRKACA, GPR149, ANKEF1, B3GAT3, TIMM22, IFT54, SLC52A1, SLFN5, INSM2, ATP6V0E2-AS1,
LOC728470, EPRS1, DND1, SLC11A2, CTXN2, SLC16A7, KLC1, CYSRT1, PAIP2, LIAS, GPR158, PHKG2, SESN2, BAG3, CDKN2D, RBM34, CIMIP2A, TRPM2, RHEB, PTX3, VPS36, UBE2J2, ZNF623, DEF6, RHBDL3,
FBXO15, AP5M1, NPR2, KCNA1, HSPB1, F8A1, OGDH, BLTP2, KRTAP6-3, LGALS8, NQO2, TESMIN, DCTN1, SACM1L, RIOX2, SENP8, MAPDA, AIRIM, DNAJC8, HECTD3, SLC38A1, PRSS56, ZC4H2, EIF3I, FIBP,
VEGFA, SNX27, GRPEL1, HINT3, RWDD2B, HPRT1, CENPN, TUBA4B, SULT4A1, SPRING1, ADCY9, TSFM, ALKAL1, FAIM2, TMEM33, CRIPTO, OR14C36, ZZEF1, APOL1, TUBG1, EXOC7, PYROXD1, SNRNP25, CDC45, METTL21A,
ST8SIA2, PFKM, LINC00997

Low expression (145):
CCDC28B, POLR3GL, MAP3K5, NOTCH2NLA, MDK, RSPRY1, SPTSSA, SORCS3, TCTN1, NR2F1-AS1, GNG4, IGFBP5, KCNAB1, SPHKAP, MDGA1, FLRT3, SLC18B1, RPS17, EGLN1, ENKD1, ZNF358, RAMP1, RALYL, CRIP2, FJX1,
PXYLP1, H3Y1, GNG2, CDH22, PTPRG, OPCML, H3C8, FRMD6, PTPN13, FGF13, SEL1L3, CRLS1, PLPP5, NT5DC2, METRN, SNTG1, MIR9-1HG, TMEM263, TTYH1, FBLN2, MERTK, FAU, PHF21B, RAB3B, KCNMB4,
GASK1B, AKIP1, INPP4B, LYPD6, TRIB2, DDAH1, GTF3C6, TIAM1, SSR4, VSTM2L, ASIC2, ITGA8, RO60, PCDHGB4, DLL3, NR2F1, SMIM15, ZNRF3, SSBP2, PAPLN, TET2, RRAGD, GAD1, H3P6, CRB1,
NYAP2, CTDSPL, DYNLT1, H3-3A, FAT3, EIF4EBP1, NTRK2, SDK1, USP46-DT, LRP2BP, H2AC21, UNC5D, ANKRD6, RRP8, GABRE, HSD17B14, PNOC, KIT, PLOD2, H3C7, ADRA1A, TEAD1, GAD2, FAM120A, HIGD2A,
GSTM2, TMPRSS5, NEK11, PSME2, H3C10, RXYLT1, LYRM2, TLE1, CHID1, EFEMP2, KCTD15, CTNNB1, MED4, ALDH1L1, ZNF618, CLPP, ADORA2B, PDE10A, RARRES2, SLC32A1, SOX2, ZBTB44, ST7L, RPL35A, GALNT18,
HMGN1, RNF112, N4BP2L2, SLC2A4RG, CDC42EP4, DTWD1, SBF2, LOC440434, TMEM216, ELMO2, ZBTB8A, LRPAP1, RCN1, FGFBP3, TRAF3IP2-AS1, NUDT16L1, MIB1, CHDH, RPL36, H4C5
